Organism: Homo sapiens
Source: Alliance of Genome Resources disease annotations
Evidence codes: IAGP association of genotype and phenotype; IEA electronic annotation

Associated genes (1):
- SCN11A (sodium voltage-gated channel alpha subunit 11): implicated via orthology, IEA based on Scn11a (Mmu) | implicated, IAGP

Disease: familial episodic pain syndrome 3
A familial episodic pain syndrome characterized by early childhood onset of intense episodic pain mainly affecting the distal lower extremities, but sometimes also the upper extremities, with pain cycles lasting several days and exacerbated by fatigue that has material basis in heterozygous mutation in the SCN11A gene on chromosome 3p22.
Identifier: DOID:0111731
Synonyms: FAMILIAL EPISODIC PAIN SYNDROME WITH PREDOMINANTLY LOWER LIMB INVOLVEMENT; FEPS3
Parent terms: is a autosomal dominant disease; is a familial episodic pain syndrome
